# ML075 Analog

Organism: Homo sapiens
Source: Probes & Drugs

Targets (5):
- ALOX12 (arachidonate 12-lipoxygenase, 12S type): biochemical pActivity 5.45
- AMPC: biochemical pActivity 6.25
- LMNA (lamin A/C): biochemical pActivity 4.6
- PTPN11 (protein tyrosine phosphatase non-receptor type 11): biochemical pActivity 5.35
- RORC (RAR related orphan receptor C): biochemical pActivity 4.7
